Organism: Homo sapiens
Source: miEAA, miRTarBase mature

microRNAs (12):
- hsa-miR-148b-3p
- hsa-miR-1972
- hsa-miR-2276-3p
- hsa-miR-4650-5p
- hsa-miR-4696
- hsa-miR-4772-3p
- hsa-miR-486-3p
- hsa-miR-5196-3p
- hsa-miR-661
- hsa-miR-6780a-3p
- hsa-miR-6852-5p
- hsa-miR-98-5p

microRNA set: JMJD4
